Phenotype: resistance to chemicals: decreased (G418)
Species: Candida albicans SC5314
Database: Candida Genome Database phenotype annotations
Parent terms: is a resistance to chemicals: decreased

Genes whose perturbation gives this phenotype (2):
- PMT2 (dolichyl-phosphate-mannose-protein mannosyltransferase): null, heterozygous diploid, classical genetics PMID:15659169
- SEC20 (Sec20p): repressible, heterozygous diploid, classical genetics PMID:11114899
